Organism: Danio rerio
Source: FishEnrichr library GO Biological Process 2018
Set type: genes annotated to a Gene Ontology biological process

Genes (23):
- ch1073-291c23
- chrna1 (cholinergic receptor nicotinic alpha 1 subunit)
- coch (coagulation factor C homolog, cochlin (Limulus polyphemus))
- col12a1a (collagen, type XII, alpha 1a)
- col12a1b (collagen, type XII, alpha 1b)
- col14a1a (collagen, type XIV, alpha 1a)
- col14a1b (collagen, type XIV, alpha 1b)
- col6a1 (collagen, type VI, alpha 1)
- col6a2 (collagen, type VI, alpha 2)
- col6a3 (collagen, type VI, alpha 3)
- col7a1 (collagen, type VII, alpha 1)
- kmt2d (lysine methyltransferase 2D)
- matn1 (matrilin 1)
- matn3a (matrilin 3a)
- matn3b (matrilin 3b)
- matn4 (matrilin 4)
- rap1aa (RAP1A, member of RAS oncogene family a)
- rap1b (RAP1B, member of RAS oncogene family)
- si:ch211-106n13
- si:dkey-225n22
- slc35h1 (solute carrier family 35 member H1)
- vwa1 (von Willebrand factor A domain containing 1)
- vwa2 (von Willebrand factor A domain containing 2)

Set: growth plate cartilage morphogenesis (GO:0003422)
